Gene set: negative regulation of Wnt signaling pathway
Species: Danio rerio
Database: FishEnrichr library Phenotype GeneRIF Predicted zscore
Set type: genes predicted for the term from their co-expression with genes already linked to it

Genes (70):
- appa (amyloid beta precursor protein a)
- appb (amyloid beta precursor protein b)
- ca8 (carbonic anhydrase 8 (inactive))
- cacng2a (calcium voltage-gated channel auxiliary subunit gamma 2a)
- cart4 (cocaine- and amphetamine-regulated transcript 4)
- cdh2 (cadherin 2, type 1, N-cadherin (neuronal))
- cdk5r1b (cyclin dependent kinase 5, regulatory subunit 1b (p35))
- celf2 (cugbp, Elav-like family member 2)
- cers2b (ceramide synthase 2b)
- chd5 (chromodomain helicase DNA binding protein 5)
- clstn1 (calsyntenin 1)
- cntn1b (contactin 1b)
- cplx2a (complexin 2a)
- crhb (corticotropin releasing hormone b)
- dkk3a (dickkopf WNT signaling pathway inhibitor 3a)
- dmxl2 (Dmx like 2)
- dpysl2b (dihydropyrimidinase like 2b)
- dpysl3 (dihydropyrimidinase like 3)
- efnb2b (ephrin B2b)
- en2a (engrailed homeobox 2a)
- eno2 (enolase 2)
- epha4a (eph receptor A4a)
- epha4b (eph receptor A4b)
- ewsr1a (EWS RNA binding protein 1a)
- fez1 (fasciculation and elongation protein zeta 1 (zygin I))
- fgf3 (fibroblast growth factor 3)
- fgf8a (fibroblast growth factor 8a)
- gabrb2a (gamma-aminobutyric acid type A receptor subunit beta2a)
- gja1b (gap junction protein alpha 1b)
- igf2bp1 (insulin like growth factor 2 mRNA binding protein 1)
- il7r (interleukin 7 receptor)
- kat6a (lysine acetyltransferase 6A)
- kif1b (kinesin family member 1B)
- lama1 (laminin subunit alpha 1)
- lft1 (lefty1)
- lft2 (lefty2)
- mbpa (myelin basic protein a)
- mib1 (MIB E3 ubiquitin protein ligase 1)
- mlc1 (modulator of VRAC current 1)
- mtbl (metallothionein-B-like)
- ndrg4 (NDRG family member 4)
- npy (neuropeptide Y)
- nsfa (N-ethylmaleimide-sensitive factor a)
- ntrk3a (neurotrophic tyrosine kinase, receptor, type 3a)
- nxph1 (neurexophilin 1)
- olig2 (oligodendrocyte lineage transcription factor 2)
- oxt (oxytocin)
- pax7b (paired box 7b)
- qkia (QKI, KH domain containing, RNA binding a)
- s100b (S100 calcium binding protein, beta (neural))
- scn8aa (sodium channel, voltage gated, type VIII, alpha subunit a)
- slc17a7a (solute carrier family 17 member 7a)
- slc1a2b (solute carrier family 1 member 2b)
- slc4a4a (solute carrier family 4 member 4a)
- snap25a (synaptosome associated protein 25a)
- sox32 (SRY-box transcription factor 32)
- sox5 (SRY-box transcription factor 5)
- sptan1 (spectrin alpha, non-erythrocytic 1)
- stmn4 (stathmin-like 4)
- synj1 (synaptojanin 1)
- tfap2a (transcription factor AP-2 alpha)
- tnr (tenascin R (restrictin, janusin))
- top2b (DNA topoisomerase II beta)
- vangl2 (VANGL planar cell polarity protein 2)
- vat1 (vesicle amine transport 1)
- wnk1b (WNK lysine deficient protein kinase 1b)
- zbtb16a (zinc finger and BTB domain containing 16a)
- zbtb4 (zinc finger and BTB domain containing 4)
- zeb1b (zinc finger E-box binding homeobox 1b)
- zeb2a (zinc finger E-box binding homeobox 2a)
